Gene list: vestibulocochlear nerve formation
Species: Homo sapiens
Database: Harmonizome dataset GO Biological Process Annotations 2025
Description: The process that gives rise to the vestibulocochlear nerve. This process pertains to the initial formation of a structure from unspecified parts. This sensory nerve innervates the membranous labyrinth of the inner ear. The vestibular branch innervates the vestibular apparatus that senses head position changes relative to gravity. The auditory branch innervates the cochlear duct, which is connected to the three bony ossicles which transduce sound waves into fluid movement in the cochlea. (Gene Ontology, GO_0021650)
Link: http://amigo.geneontology.org/amigo/term/GO:0021650
Set type: biological process
Association: gene-biological process associations from curated gene annotations
Measurement: association by literature curation

Genes (4):
DCANP1, TIFAB, NEUROG1, PAX2
